GO term: calcium ion transmembrane import into cytosol
Species: Rattus norvegicus
Database: Gene Ontology annotations
Description: A process in which a calcium ion is transported from one side of a membrane to the other into the cytosol by means of some agent such as a transporter or pore.
Identifier: GO:0097553
Parent terms: is a calcium ion transmembrane transport
Child terms with annotated genes: release of sequestered calcium ion into cytosol (53); calcium ion transport into cytosol (10); calcium ion import across plasma membrane (20)
Aspect: biological process
Evidence codes: IBA biological aspect of ancestor; IDA direct assay; IEA electronic annotation; IMP mutant phenotype; ISO sequence orthology; ISS sequence or structural similarity

Genes annotated directly (7):
- Ccn2 (cellular communication network factor 2): involved in, IMP PMID:19707545
- Grin1 (glutamate ionotropic receptor NMDA type subunit 1): involved in, ISO
- Ryr2 (ryanodine receptor 2): acts upstream of or within, ISO
- Trpv5 (transient receptor potential cation channel, subfamily V, member 5): involved in, IEA
- Trpa1 (transient receptor potential cation channel, subfamily A, member 1): involved in, IDA PMID:14712238; IMP PMID:31969645; IBA
- Grin2d (glutamate ionotropic receptor NMDA type subunit 2D): involved in, ISS; IEA; ISO
- Selenon (selenoprotein N): involved in, IEA; ISO

Genes annotated directly: involved in, ISS; ISO (4):
Grin2b, Grin2c, Trpm2, Grin2a

Further genes annotated to more specific terms (73):
- Cacna1a (calcium voltage-gated channel subunit alpha1 A)
- Cacna1b (calcium voltage-gated channel subunit alpha1 B)
- Cacna1c (calcium voltage-gated channel subunit alpha1 C)
- Cacna1d (calcium voltage-gated channel subunit alpha1 D)
- Cacna1e (calcium voltage-gated channel subunit alpha1 E)
- Cacna1f (calcium voltage-gated channel subunit alpha1 F)
- Cacna1g (calcium voltage-gated channel subunit alpha1 G)
- Cacna1i (calcium voltage-gated channel subunit alpha1 I)
- Cacna1s (calcium voltage-gated channel subunit alpha1 S)
- Cacna2d1 (calcium voltage-gated channel auxiliary subunit alpha2delta 1)
- Cacnb3 (calcium voltage-gated channel auxiliary subunit beta 3)
- Ccl19 (C-C motif chemokine ligand 19)
- Ccl21 (C-C motif chemokine ligand 21)
- Ccl3 (C-C motif chemokine ligand 3)
- Ccr5 (C-C motif chemokine receptor 5)
- Ccr7 (C-C motif chemokine receptor 7)
- Cherp (calcium homeostasis endoplasmic reticulum protein)
- Ddit3 (DNA-damage inducible transcript 3)
- Ero1a (endoplasmic reticulum oxidoreductase 1 alpha)
- F2r (coagulation factor II (thrombin) receptor)
- Faslg (Fas ligand)
- Fgf2 (fibroblast growth factor 2)
- Fkbp1a (FKBP prolyl isomerase 1A)
- Fkbp1b (FKBP prolyl isomerase 1B)
- Ghitm (growth hormone inducible transmembrane protein)
- Glp1r (glucagon-like peptide 1 receptor)
- Gp1ba (glycoprotein Ib platelet subunit alpha)
- Gp1bb (glycoprotein Ib platelet subunit beta)
- Gp5 (glycoprotein V (platelet))
- Gp9 (glycoprotein IX (platelet))
- Htr2a (5-hydroxytryptamine receptor 2A)
- Htr2b (5-hydroxytryptamine receptor 2B)
- Htr2c (5-hydroxytryptamine receptor 2C)
- Ibtk (inhibitor of Bruton tyrosine kinase)
- Itpr1 (inositol 1,4,5-trisphosphate receptor, type 1)
- Itpr2 (inositol 1,4,5-trisphosphate receptor, type 2)
- Itpr3 (inositol 1,4,5-trisphosphate receptor, type 3)
- Lck (LCK proto-oncogene, Src family tyrosine kinase)
- Letm1 (leucine zipper and EF-hand containing transmembrane protein 1)
- Mcoln1 (mucolipin TRP cation channel 1)
- Nol3 (nucleolar protein 3)
- P2rx7 (purinergic receptor P2X 7)
- Pawr (pro-apoptotic WT1 regulator)
- Plcb1 (phospholipase C beta 1)
- Plcb2 (phospholipase C, beta 2)
- Plcb3 (phospholipase C beta 3)
- Plcb4 (phospholipase C, beta 4)
- Plce1 (phospholipase C, epsilon 1)
- Plcg1 (phospholipase C, gamma 1)
- Plcg2 (phospholipase C, gamma 2)
- Plcl1 (phospholipase C-like 1)
- Plcl2 (phospholipase C-like 2)
- Ptprc (protein tyrosine phosphatase, receptor type, C)
- Ryr1 (ryanodine receptor 1)
- Slc24a2 (solute carrier family 24 member 2)
- Slc24a4 (solute carrier family 24 member 4)
- Slc8a1 (solute carrier family 8 member A1)
- Slc8a2 (solute carrier family 8 member A2)
- Slc8a3 (solute carrier family 8 member A3)
- Slc8b1 (solute carrier family 8 member B1)
- Tmem38a (transmembrane protein 38a)
- Tmem38b (transmembrane protein 38B)
- Tmem65 (transmembrane protein 65)
- Tpcn2 (two pore segment channel 2)
- Trdn (triadin)
- Trpm1 (transient receptor potential cation channel, subfamily M, member 1)
- Trpv1 (transient receptor potential cation channel, subfamily V, member 1)
- Trpv2 (transient receptor potential cation channel, subfamily V, member 2)
- Trpv3 (transient receptor potential cation channel, subfamily V, member 3)
- Trpv4 (transient receptor potential cation channel, subfamily V, member 4)
- Trpv6 (transient receptor potential cation channel, subfamily V, member 6)
- Xcl1 (X-C motif chemokine ligand 1)
- Xcr1 (X-C motif chemokine receptor 1)
